Relations of Saccharomyces cerevisiae CYC1 in curated interaction databases, through Pathway Commons

CYC1 interacts with ADH1 (IntAct) [PMID 16284124]; COX20 (BioGRID) [PMID 27550809]; COX4 (BioGRID) [PMID 23864706]; ENO1 (IntAct) [PMID 16284124]; ENO2 (IntAct) [PMID 16284124]; FPR1 (IntAct) [PMID 16284124]; LEU1 (IntAct) [PMID 16284124]; NAB2 (BioGRID) [PMID 19840948]; OLA1 (IntAct) [PMID 16284124]; PAB1 (IntAct) [PMID 16284124]; PGK1 (IntAct) [PMID 16284124]; RPF2 (IntAct/BioGRID) [PMID 21926967]; RPL13A (IntAct) [PMID 16284124]; RPL5 (IntAct) [PMID 16284124]; RPN1 (IntAct) [PMID 16284124]; RPN2 (IntAct) [PMID 16284124]; RPS2 (IntAct) [PMID 16284124]; RPS27A (IntAct) [PMID 16284124]; SEM1 (IntAct) [PMID 16284124]; SSA1 (IntAct) [PMID 16284124]; SSA2 (IntAct) [PMID 16284124]; TAL1 (IntAct) [PMID 16284124]; TIF1 (IntAct) [PMID 16284124].